Organism: Homo sapiens
Source: miEAA, MNDR precursor

microRNAs (23):
hsa-mir-136 hsa-mir-146a hsa-mir-381 hsa-mir-127 hsa-mir-142 hsa-mir-548j hsa-mir-3065 hsa-mir-223 hsa-mir-152 hsa-mir-5187 hsa-mir-26a-1 hsa-mir-126 hsa-mir-21 hsa-mir-370 hsa-mir-17 hsa-mir-10a hsa-mir-191 hsa-mir-143 hsa-mir-331 hsa-let-7g hsa-mir-493 hsa-mir-450b hsa-mir-16-2

microRNA set: Fatigue syndrome chronic
